Organism: Bos taurus
Source: Gene Ontology annotations
Aspect: biological process
Evidence codes: IBA biological aspect of ancestor; IEA electronic annotation; ISS sequence or structural similarity

Genes annotated directly (3):
- PSME1 (proteasome activator subunit 1): involved in, IEA; IBA
- RHBDF1 (rhomboid 5 homolog 1): involved in, IEA; ISS
- PSME2 (proteasome activator subunit 2): involved in, IBA

Genes annotated directly: involved in, IEA (15):
- PRKACA (protein kinase cAMP-activated catalytic subunit alpha)
- DNAAF4 (dynein axonemal assembly factor 4)
- PSMB1 (proteasome 20S subunit beta 1)
- UCHL5 (ubiquitin C-terminal hydrolase L5)
- PSMB2 (proteasome 20S subunit beta 2)
- PSMA1 (proteasome 20S subunit alpha 1)
- PSMB7 (proteasome 20S subunit beta 7)
- PSMB4 (proteasome 20S subunit beta 4)
- APOE (apolipoprotein E)
- PSMA6 (proteasome 20S subunit alpha 6)
- TMF1 (TATA element modulatory factor 1)
- GPX1 (glutathione peroxidase 1)
- PSMB5 (proteasome 20S subunit beta 5)
- PSMA5 (proteasome 20S subunit alpha 5)
- PSME3 (proteasome activator subunit 3)

Further genes annotated to more specific terms (98):
A0A3Q1LVG5, AKT1, ALAD, ARAF, AXIN2, BAG5, BAG6, CAMLG, CBX4, CCDC6, CDC20, CDC20B, CLU, COMMD1, CSNK1D, CSNK2A2, CSNK2B, DDA1, DDRGK1, DET1, DVL1, ECSCR, F1MWI1, FBXW7, FBXW8,
FHIT, FOXF2, GABARAP, GABARAPL2, GIPC1, GLMN, GNA12, GSK3A, GSK3B, HSP90AB1, HSPA1A, KAT2A, LOC100139549, LRRK2, MAP1A, MARCHF7, MDM2, MGC137055, MTOR, N4BP1, NEURL3, NKD2, NOP53, NUB1, OGT,
OPHN1, OSBPL7, PAQR3, PIAS1, PLK1, PPEF1, PRICKLE1, PRKCG, PSMD10, PSMF1, RACK1, RNFT1, RNFT2, RPL11, RYBP, SET, SGTA, SH3RF2, SIK2, SIRT1, SIRT2, SIRT6, SOCS4, SOCS5, STYX,
SVIP, TAF9, TMEM259, TMTC3, TMX1, TRIB2, TRIB3, TRIM39, TTC36, UBQLN1, UBQLN2, UBQLN4, UBXN1, UBXN2A, USP13, USP14, USP19, USP25, USP38, USP5, VCP, WAC, XPO1

GO term: regulation of proteasomal protein catabolic process
Any process that modulates the rate, frequency, or extent of the chemical reactions and pathways resulting in the breakdown of a protein or peptide by hydrolysis of its peptide bonds that is mediated by the proteasome.
Identifier: GO:0061136
Parent terms: is a regulation of protein catabolic process
Regulates: regulates proteasomal protein catabolic process
Child terms with annotated genes: regulation of proteasomal ubiquitin-dependent protein catabolic process (72); negative regulation of proteasomal protein catabolic process (38); positive regulation of proteasomal protein catabolic process (56); regulation of ERAD pathway (17)
